Organism: Homo sapiens
Source: miEAA, NPInter mature

microRNAs (4):
hsa-miR-196b-3p, hsa-miR-3529-5p, hsa-miR-379-3p, hsa-miR-409-5p

microRNA set: NONHSAG003298
